# structural constituent of ribosome

Organism: Homo sapiens
Source: Harmonizome dataset GO Molecular Function Annotations 2015
Set type: molecular function

The action of a molecule that contributes to the structural integrity of the ribosome. (Gene Ontology, GO_0003735)

Genes (145):
MRPS21, RPS27L, RPL28, MRPL22, MRPL37, RPL13A, RPS20, MRPL9, UBA52, MRPL32, RPL12, RPL23A, MRPL1, MRPL13, RPS14, MRPS6, RPS3A, RPL21, MRPL20, RPS9, MRPL49, RPS4Y2, MRPL10, KGD4, RPS7,
MRPS30, RPL38, RPL4, RPL36A, RPL29, RPL14, RPL8, MRPL55, RPL10L, RPL7, MRPL35, RPL23, RPL9, MRPS35, RPS18, MRPS18A, RPL39, RPS15A, MRPL17, RPL11, RPL27, MRPL47, RPS28, RPS24, MRPL21,
MRPS33, RPL37A, RPL19, MRPL19, RPL22, RPS17, MRPS17, MRPS11, RPL32, MRPS24, RPL26, RPL41, RPL30, MRPS18C, MRPL14, RPS8, MRPS31, MRPL42, MRPS23, MRPL36, RPLP2, RPS23, MRPL16, RPS3, RPL15,
MRPL11, RPL18, RPLP0, RPS4X, MRPS22, RPL6, RPS15, MRPS12, RPL24, MRPS16, RPL36AL, RPL5, RPL26L1, CYLD, RPS13, MRPL51, RPL3L, RPS5, RPL10, MRPL12, MRPL23, MRPL28, MRPL34, MRPS14, RPL3,
MRPL4, RPS4Y1, MRPL3, RPS16, MRPS7, RPS27, MRPL33, RPL22L1, RPL35, MRPL41, RPS19, RPS29, RPL37, RPS12, RPL13, RPL39L, RPL18A, MRPS2, MRPS18B, RPLP1, MRPS15, MRPL2, RPS11, IMP3, MRPS5,
MRPL24, RPS6, MRPS9, RPS2, MRPL57, MRPL18, MRPL43, RPS27A, MRPL15, RPL10A, RPL27A, RPS21, MRPL52, RPL35A, MRPL27, RPSA, RPL7A, RPL31, RPL36, RPL34

Link: http://amigo.geneontology.org/amigo/term/GO:0003735
